Organism: Homo sapiens
Source: Probes & Drugs

Targets (16):
- GABRA1 (gamma-aminobutyric acid type A receptor subunit alpha1): biochemical pActivity 6.91
- GABRA2 (gamma-aminobutyric acid type A receptor subunit alpha2): biochemical pActivity 6.91
- GABRA3 (gamma-aminobutyric acid type A receptor subunit alpha3): biochemical pActivity 6.91
- GABRA4 (gamma-aminobutyric acid type A receptor subunit alpha4): biochemical pActivity 6.91
- GABRA5 (gamma-aminobutyric acid type A receptor subunit alpha5): biochemical pActivity 6.91
- GABRA6 (gamma-aminobutyric acid type A receptor subunit alpha6): biochemical pActivity 6.91
- GABRB1 (gamma-aminobutyric acid type A receptor subunit beta1): biochemical pActivity 6.91
- GABRB2 (gamma-aminobutyric acid type A receptor subunit beta2): biochemical pActivity 6.91
- GABRB3 (gamma-aminobutyric acid type A receptor subunit beta3): biochemical pActivity 6.91
- GABRD (gamma-aminobutyric acid type A receptor subunit delta): biochemical pActivity 6.91
- GABRE (gamma-aminobutyric acid type A receptor subunit epsilon): biochemical pActivity 6.91
- GABRG1 (gamma-aminobutyric acid type A receptor subunit gamma1): biochemical pActivity 6.91
- GABRG2 (gamma-aminobutyric acid type A receptor subunit gamma2): biochemical pActivity 6.91
- GABRG3 (gamma-aminobutyric acid type A receptor subunit gamma3): biochemical pActivity 6.91
- GABRP (gamma-aminobutyric acid type A receptor subunit pi): biochemical pActivity 6.91
- GABRQ (gamma-aminobutyric acid type A receptor subunit theta): biochemical pActivity 6.91

Compound: PD181454
